# PEAK1

Organism: Homo sapiens
Source: Enrichr library BioPlex 2017
Set type: proteins that physically interact with the named protein or belong to its complex
Resource: http://bioplex.hms.harvard.edu/

Genes (13):
- AARSD1 (alanyl-tRNA synthetase domain containing 1)
- AURKA (aurora kinase A)
- BBS7 (Bardet-Biedl syndrome 7)
- CARD8 (caspase recruitment domain family member 8)
- DQX1 (DEAQ-box RNA dependent ATPase 1)
- GRB2 (growth factor receptor bound protein 2)
- NCK2 (NCK adaptor protein 2)
- PCDHB11 (protocadherin beta 11)
- PPP1CA (protein phosphatase 1 catalytic subunit alpha)
- PPP1CC (protein phosphatase 1 catalytic subunit gamma)
- SH2D2A (SH2 domain containing 2A)
- SHC1 (SHC adaptor protein 1)
- VWA5A (von Willebrand factor A domain containing 5A)
